Relations of Homo sapiens C22orf23 in curated interaction databases, through Pathway Commons

C22orf23 interacts with BTBD1 (BioGRID) [PMID 33961781]; C1orf74 (IntAct/BioGRID) [PMID 32296183]; CCNDBP1 (IntAct/BioGRID) [PMID 25416956, 31515488]; CPVL (BioGRID) [PMID 33961781]; ESRRG (IntAct/BioGRID) [PMID 32296183]; HNF4A (BIND) [PMID 14988562]; RBM12 (BioGRID) [PMID 33961781]; VPS28 (IntAct/BioGRID) [PMID 26186194, 28514442, 33961781].